Organism: Homo sapiens
Source: Rat Genome Database disease ontology annotations
Evidence codes: EXP inferred from experiment; IAGP association of genotype and phenotype

Genes annotated directly (1):
- SPG11 (SPG11 vesicle trafficking associated, spatacsin): EXP from CTD; IAGP from OMIM; IAGP from ClinVar PMID:16199547; 11 more

Disease: amyotrophic lateral sclerosis type 5
An amyotrophic lateral sclerosis that has material basis in mutation in the SPG11 gene on chromosome 15q21.
Identifier: DOID:0060197
Synonyms: ALS5; amyotrophic lateral sclerosis 5; juvenile amyotrophic lateral sclerosis 5
Parent terms: is a Juvenile Amyotrophic Lateral Sclerosis
